folic acid-containing compound biosynthetic process
Aspergillus nidulans FGSC A4, Gene Ontology annotations

The chemical reactions and pathways resulting in the formation of folic acid and its derivatives.

Identifier: GO:0009396
Synonyms: folate and derivative biosynthesis; folate and derivative biosynthetic process; folate-containing compound biosynthesis; folate-containing compound biosynthetic process; folic acid and derivative biosynthesis; folic acid and derivative biosynthetic process
Parent terms: is a folic acid-containing compound metabolic process; is a modified amino acid biosynthetic process; is a pteridine-containing compound biosynthetic process
Child terms with annotated genes: dihydrofolate biosynthetic process (1); tetrahydrofolate biosynthetic process (10); tetrahydrofolylpolyglutamate biosynthetic process (2)
Aspect: biological process
Evidence codes: IBA biological aspect of ancestor; IEA electronic annotation

Genes annotated directly (1):
- ANIA_04384 (dihydrofolate synthase): involved in, IBA; IEA

Genes annotated directly: involved in, IEA (4):
- ANIA_01524 (methylenetetrahydrofolate dehydrogenase (NAD(+)))
- ANIA_06032 (trifunctional dihydropteroate synthetase/dihydrohydroxymethylpterin pyrophosphokinase/dihydroneopterin aldolase FOL1)
- ANIA_08188 (GTP cyclohydrolase I)
- ANIA_03840 (tetrahydrofolate synthase)

Further genes annotated to more specific terms (7):
- ANIA_10745 (serine hydroxymethyltransferase)
- ANIA_08215 (methylenetetrahydrofolate reductase (NAD(P)H) MET12)
- ANIA_02998 (C-1-tetrahydrofolate synthase)
- ANIA_06108 (dihydrofolate reductase)
- ANIA_05883 (methylenetetrahydrofolate reductase (NAD(P)H) MET13)
- ANIA_03058 (glycine hydroxymethyltransferase SHM2)
- pabaA
